Organism: Homo sapiens
Source: Enrichr library PFOCR Pathways 2023
Set type: genes read from a pathway figure of a published paper
Resource: https://pfocr.wikipathways.org/

Genes (12):
PTEN, CASP3, RALGDS, CASP9, APC, EGFR, SMAD2, BAD, SMAD4, BAX, DCC, SMAD3

Gene set: PMC3539910 F2
Study: PMC3539910
